# prednisolone acetate

Organism: Homo sapiens
Source: DSigDB
Evidence: text mining of abstracts

Genes named with it (1):
- RHO (rhodopsin): PMID 21704965, 24735005, 20482391, 20663567, 20524142
